dendrite extension
Bos taurus, Gene Ontology annotations

Long distance growth of a single dendrite involved in cellular development.

Identifier: GO:0097484
Parent terms: is a neuron projection extension
Aspect: biological process
Evidence codes: IBA biological aspect of ancestor; IEA electronic annotation; ISS sequence or structural similarity

Genes annotated directly (6):
- CDKL3 (cyclin dependent kinase like 3): involved in, IBA
- CYFIP2 (cytoplasmic FMR1 interacting protein 2): involved in, IEA
- CYFIP1 (cytoplasmic FMR1 interacting protein 1): involved in, IEA
- LOC112442392 (protein LLP homolog): involved in, IBA
- LLPH (LLP homolog, long-term synaptic facilitation factor): involved in, IBA
- TMEM108 (transmembrane protein 108): involved in, ISS; IBA; IEA
